# CDC42BPA (CDC42 binding protein kinase alpha)

Organism: Homo sapiens
Source: KEA3, PhosD.All library
Content: substrates predicted by PhosD

Predicted substrates (28):
PRKAA1, CDC42BPA, PAK4, BMPR2, TNKS2, PARD3, BRAF, MYL9, PAK1, HIPK3, MYL2, NOTCH1, HUNK, ROCK1, IL16, LRRK2, PPP1R12C, MAPK14, SRPK1, LATS1, PAK2, CDC42BPB, PRKACA, LIMK2, MYL12A,
NUAK1, LIMK1, MAPKAPK2
